MAGED2 (Homo sapiens): relations recorded in curated interaction databases

MAGED2 interacts with ACLY (BioGRID) [PMID 22863883]; AMY1A (BioGRID) [PMID 33961781]; AMY1B (BioGRID) [PMID 33961781]; AMY1C (BioGRID) [PMID 33961781]; ANG (IntAct) [PMID 28777577]; ANKFY1 (DIP) [PMID 27281218]; ARL10 (BioGRID) [PMID 35844135]; ARMC5 (BioGRID) [PMID 35687106]; ARMC6 (IntAct/BioGRID) [PMID 26496610]; ATG2A (IntAct/BioGRID) [PMID 20562859]; AURKAIP1 (IntAct/BioGRID) [PMID 29568061]; BAP1 (BioGRID) [PMID 34591877, 35446349]; BCAR1 (BioGRID) [PMID 33001583]; BHLHA15 (BioGRID) [PMID 33961781]; BIRC3 (BioGRID) [PMID 30948266]; BMI1 (IntAct) [PMID 34316702]; BRD7 (BioGRID) [PMID 30940648]; C1QBP (IntAct/BioGRID) [PMID 23443559, 28514442, 33961781]; C9orf78 (BioGRID) [PMID 35241646]; CALM1 (BioGRID) [PMID 35271311]; CALM2 (BioGRID) [PMID 35271311]; CALM3 (BioGRID) [PMID 35271311]; CBFA2T2 (IntAct/DIP) [PMID 27281218]; CBFA2T3 (DIP) [PMID 27281218]; CCAR2 (DIP) [PMID 27281218].
MAGED2 interacts with CCDC88A (DIP) [PMID 27281218]; CCNF (BioGRID) [PMID 33729478]; CDK18 (IntAct/BioGRID) [PMID 23602568]; CDK20 (BioGRID) [PMID 23602568]; CDK5RAP2 (BioGRID) [PMID 34079125]; CEP250 (BioGRID) [PMID 23443559]; CFTR (IntAct) [PMID 36012204]; CHCHD2 (BioGRID) [PMID 33961781]; CHMP4C (BioGRID) [PMID 31586073]; CHRM3 (IntAct/BioGRID) [PMID 28298427]; CIT (BioGRID) [PMID 31586073]; COPS5 (IntAct/BioGRID) [PMID 21145461]; COQ8A (IntAct/BioGRID) [PMID 32707033]; CTCF (BioGRID) [PMID 30459231]; CTDP1 (IntAct/BioGRID) [PMID 31240132]; CTNNA1 (BioGRID) [PMID 34079125]; CUL3 (IntAct/BioGRID) [PMID 21145461, 35563538]; CYBA (BioGRID) [PMID 33961781]; CYLD (BioGRID) [PMID 27591049]; DDRGK1 (BioGRID) [PMID 32807901]; DDX3X (BioGRID) [PMID 34445801]; DDX54 (BioGRID) [PMID 33961781]; DEPTOR (BioGRID) [PMID 35216969]; DHDH (BioGRID) [PMID 33961781]; DIRAS3 (BioGRID) [PMID 34079125].
MAGED2 interacts with DLST (IntAct/BioGRID) [PMID 29128334]; DNAJB1 (BioGRID) [PMID 27120771]; DOCK3 (BioGRID) [PMID 32203420]; DOCK8 (IntAct/BioGRID) [PMID 32203420]; DUOXA2 (BioGRID) [PMID 33961781]; E2F4 (BioGRID) [PMID 35253629]; EEF1A1 (IntAct/HPRD) [PMID 16169070]; EGFR (BioGRID) [PMID 28065597]; EGLN3 (BioGRID) [PMID 26972000]; EID1 (BioGRID) [PMID 21364888]; EID2 (BioGRID) [PMID 21364888]; EID3 (BioGRID) [PMID 21364888]; EMC4 (BioGRID) [PMID 27342126]; ESR1 (BioGRID) [PMID 33731348]; ESR2 (BioGRID) [PMID 29509190]; EZH2 (BioGRID) [PMID 36517590]; FBL (IntAct/BioGRID) [PMID 29568061]; FBP1 (BioGRID) [PMID 32041737]; FBXW7 (BioGRID) [PMID 29346117]; FKBP5 (IntAct/BioGRID) [PMID 22863883, 25036637]; FLT4 (IntAct/BioGRID) [PMID 35384245]; FZR1 (BioGRID) [PMID 33306668]; G3BP1 (BioGRID) [PMID 26777405]; GABRA1 (BioGRID) [PMID 36030824]; GIGYF2 (BioGRID) [PMID 23443559].
MAGED2 interacts with GNAL (IntAct/BioGRID) [PMID 28514442, 33961781]; GNAS (IntAct/BioGRID) [PMID 26186194, 27120771, 28514442, 33961781, 36010623]; GRK6 (IntAct/BioGRID) [PMID 32707033]; GRWD1 (BioGRID) [PMID 29991511]; GSK3A (BioGRID) [PMID 36779422]; GSK3B (BioGRID) [PMID 36779422]; H2BC3 (BioGRID) [PMID 27248496]; HAPSTR1 (BioGRID) [PMID 35776542]; HAX1 (BioGRID) [PMID 32877691]; HDAC2 (BioGRID) [PMID 30737378]; HEXIM1 (BioGRID) [PMID 29845934]; HK1 (IntAct/BioGRID) [PMID 29568061]; HNRNPH1 (BioGRID) [PMID 26760575]; HNRNPU (BioGRID) [PMID 23443559]; HSP90AA1 (BioGRID) [PMID 22863883]; HSP90AB1 (BioGRID) [PMID 22863883]; HSPA1A (BioGRID) [PMID 32687490]; HSPA1B (BioGRID) [PMID 32687490]; HSPA5 (BioGRID) [PMID 23443559]; HSPA7 (BioGRID) [PMID 32687490]; HSPA8 (IntAct/BioGRID) [PMID 29568061, 32687490]; IFI16 (BioGRID) [PMID 31665637]; IFITM1 (BioGRID) [PMID 34709727]; IFITM3 (BioGRID) [PMID 34709727]; INS (BioGRID) [PMID 32457219].
MAGED2 interacts with INTU (IntAct/BioGRID) [PMID 27173435]; IPO5 (BioGRID) [PMID 35271311]; IRS4 (IntAct/BioGRID) [PMID 23443559, 25036637]; JAK3 (IntAct/BioGRID) [PMID 25852190, 32707033]; JAZF1 (IntAct) [PMID 35016035]; JUN (IntAct) [PMID 25609649]; KBTBD4 (BioGRID) [PMID 33417871]; KIF14 (BioGRID) [PMID 31586073]; KIF23 (BioGRID) [PMID 31586073]; KTI12 (BioGRID) [PMID 35831314]; LAGE3 (BioGRID) [PMID 22939629]; LAS1L (BioGRID) [PMID 33961781]; LBR (BioGRID) [PMID 33961781]; LGALS3BP (BioGRID) [PMID 23443559]; LMBR1L (BioGRID) [PMID 31073040]; LRRK2 (IntAct) [PMID 24725412, 31046837]; MAGED1 (BioGRID) [PMID 23443559, 33961781]; MAP2K2 (BioGRID) [PMID 33961781]; MAP3K14 (IntAct/BioGRID) [PMID 32707033]; MAP3K9 (IntAct/BioGRID) [PMID 32707033]; MAPK6 (IntAct/BioGRID) [PMID 26972000]; MAPT (IntAct) [PMID 26269332, 35063084]; MCM2 (BioGRID) [PMID 25963833]; MCM5 (BioGRID) [PMID 22863883]; MDM2 (BioGRID) [PMID 29295817].
MAGED2 interacts with MECOM (BioGRID) [PMID 30462309]; MEPCE (BioGRID) [PMID 17643375]; METTL14 (BioGRID) [PMID 36597993]; MGARP (BioGRID) [PMID 33961781]; MMS19 (BioGRID) [PMID 22678362]; MOB3C (BioGRID) [PMID 37536630]; MYC (IntAct/BioGRID) [PMID 17353931, 29467282]; NAP1L1 (BioGRID) [PMID 23443559, 26186194, 27120771, 33961781]; NAP1L4 (IntAct/BioGRID) [PMID 23443559, 27120771, 28514442, 33961781]; NCL (BioGRID) [PMID 26705694]; NCSTN (IntAct/BioGRID) [PMID 26496610]; NEUROG3 (BioGRID) [PMID 33961781]; NKX2-5 (IntAct/BioGRID) [PMID 35140242]; NOM1 (BioGRID) [PMID 33961781]; NPAS1 (BioGRID) [PMID 33961781]; NPM1 (BioGRID) [PMID 25349213]; NPM3 (BioGRID) [PMID 33961781, 35271311]; NSMCE4A (BioGRID) [PMID 21364888]; NTRK1 (BioGRID) [PMID 25921289]; NUTM2F (IntAct) [PMID 35016035]; OCIAD1 (BioGRID) [PMID 33961781]; OGA (BioGRID) [PMID 22863883]; OGFR (BioGRID) [PMID 22863883]; ONECUT1 (BIND) [PMID 14988562]; OTUB1 (IntAct/BioGRID) [PMID 26752685].
MAGED2 interacts with PCK1 (BioGRID) [PMID 21726808]; PIK3C2A (BioGRID) [PMID 23443559]; PINK1 (BioGRID) [PMID 31300519]; PJA2 (BioGRID) [PMID 23443559]; PLEKHA4 (BioGRID) [PMID 31091453]; PML (BioGRID) [PMID 34795231]; PPP1R15A (IntAct) [PMID 29109149]; PPP4C (IntAct/BioGRID) [PMID 26496610]; PRDM14 (DIP) [PMID 27281218]; PRDM16 (BioGRID) [PMID 30462309]; PRKACG (IntAct/BioGRID) [PMID 32707033]; PRKCI (IntAct/BioGRID) [PMID 26496610]; PRKDC (DIP) [PMID 27281218]; PRKN (BioGRID) [PMID 35256949, 35509820]; PSMD14 (BioGRID) [PMID 35530310]; PTEN (BioGRID) [PMID 31685992]; PTPN6 (BioGRID) [PMID 33961781]; RAD18 (BioGRID) [PMID 27377895]; RAF1 (BioGRID) [PMID 36244648]; RARA (BioGRID) [PMID 25349213]; RBM39 (BioGRID) [PMID 28302793]; RECQL4 (BioGRID) [PMID 29229926]; REEP5 (BioGRID) [PMID 34079125]; RIC8B (IntAct/BioGRID) [PMID 28514442, 33961781]; RIGI (BioGRID) [PMID 32513696].
MAGED2 interacts with RNF113A (BioGRID) [PMID 35819319]; RNF2 (DIP/BioGRID) [PMID 24457600, 27281218]; RPAP1 (BioGRID) [PMID 17643375]; RPN2 (BioGRID) [PMID 36168628]; RPS6KB2 (BioGRID) [PMID 25324306]; RUFY1 (BioGRID) [PMID 36282215]; SENP3 (BioGRID) [PMID 33961781]; SIRT6 (BioGRID) [PMID 34244565]; SLC16A11 (IntAct) [PMID 28666119]; SLC25A29 (BioGRID) [PMID 33961781]; SNCA (BioGRID) [PMID 36634849]; SNRNP70 (BioGRID) [PMID 29802200]; SNW1 (IntAct/BioGRID) [PMID 20467437]; SOHLH1 (BioGRID) [PMID 33961781]; SOX2 (IntAct/BioGRID) [PMID 23667531]; SPRTN (BioGRID) [PMID 23254330, 33567341]; SRRT (BioGRID) [PMID 22863883]; STAT3 (DIP) [PMID 27281218]; STAU1 (BioGRID) [PMID 30948266]; STIP1 (BioGRID) [PMID 33239621]; SUZ12 (IntAct) [PMID 35016035]; SWSAP1 (IntAct) [PMID 31665741]; TCEA2 (BioGRID) [PMID 17643375]; TES (BioGRID) [PMID 28378594]; TGS1 (IntAct/BioGRID) [PMID 26496610].
MAGED2 interacts with TIGD6 (IntAct/BioGRID) [PMID 26496610]; TIPARP (BioGRID) [PMID 35439318]; TMEM63B (IntAct/BioGRID) [PMID 26496610]; TNFRSF13B (BioGRID) [PMID 33961781]; TOMM22 (IntAct/BioGRID) [PMID 29568061]; TP53 (BioGRID) [PMID 17912449, 23443559, 32807901]; TPGS1 (BioGRID) [PMID 23443559]; TPM3 (BioGRID) [PMID 22863883]; TPT1 (BioGRID) [PMID 28846114]; TRAP1 (BioGRID) [PMID 22863883]; TRIM11 (BioGRID) [PMID 29581427]; TRIM25 (BioGRID) [PMID 29117863]; TRIM67 (BioGRID) [PMID 36215168]; TSC22D1 (IntAct) [PMID 17353931]; TUBA1A (BioGRID) [PMID 23443559]; TUBA1C (BioGRID) [PMID 23443559]; TUBA4A (BioGRID) [PMID 23443559]; TUBB (BioGRID) [PMID 23443559]; TUBB4B (BioGRID) [PMID 23443559]; TUBB8 (BioGRID) [PMID 33961781]; TUBG1 (BioGRID) [PMID 23443559]; TUBGCP3 (BioGRID) [PMID 23443559]; TXNIP (BioGRID) [PMID 29378950]; UBB (BioGRID) [PMID 23443559]; UBE2O (BioGRID) [PMID 34921745].
MAGED2 interacts with UFL1 (BioGRID) [PMID 32807901]; USP7 (BioGRID) [PMID 22863883, 30367141]; VIRMA (BioGRID) [PMID 29507755]; WEE2-AS1 (BioGRID) [PMID 36168628]; WWP2 (BioGRID) [PMID 31048545]; XPO1 (BioGRID) [PMID 26673895]; XRN2 (BioGRID) [PMID 23443559]; ZBTB2 (DIP) [PMID 27281218]; ZBTB38 (BioGRID) [PMID 29490077]; ZBTB7A (BioGRID) [PMID 26446488]; ZDHHC5 (IntAct) [PMID 31402609]; ZFP36L1 (IntAct) [PMID 36931259]; ZFP91 (BioGRID) [PMID 33961781]; ZNF281 (IntAct/BioGRID) [PMID 26496610]; ZNF746 (BioGRID) [PMID 25315684]; ZRANB1 (BioGRID) [PMID 35944360].